GKAP1
Homo sapiens, Harmonizome dataset Pathway Commons Protein-Protein Interactions

G kinase anchoring protein 1. This gene encodes a protein that is highly similar to the mouse cGMP-dependent protein kinase anchoring protein 42kDa. The mouse protein has been found to localize with the Golgi and recruit cGMP-dependent protein kinase I alpha to the Golgi in mouse testes. It is thought to play a role in germ cell development. Transcript variants encoding different isoforms have been found for this gene. [provided by RefSeq, Oct 2008] (NCBI Entrez Gene Database, 80318)

Link: http://www.ncbi.nlm.nih.gov/gene/80318
Set type: interacting protein
Association: protein-protein associations from low-throughput or high-throughput protein-protein interaction data
Measurement: association by data aggregation

Genes (10):
- FXR2 (FMR1 autosomal homolog 2)
- HGS (hepatocyte growth factor-regulated tyrosine kinase substrate)
- HSD11B1 (hydroxysteroid 11-beta dehydrogenase 1)
- NDN (necdin, MAGE family member)
- PRKG1 (protein kinase cGMP-dependent 1)
- SH3BP4 (SH3 domain binding protein 4)
- SOX18 (SRY-box transcription factor 18)
- UBC (ubiquitin C)
- UBQLN1 (ubiquilin 1)
- UBQLN4 (ubiquilin 4)
